Organism: Sus scrofa
Source: Gene Ontology annotations
Aspect: cellular component
Evidence codes: IEA electronic annotation

Genes annotated directly (2):
- CTNNBIP1 (catenin beta interacting protein 1): part of, IEA
- CTNNB1 (catenin beta 1): part of, IEA

GO term: beta-catenin-ICAT complex
Transcription factor complex that inhibits binding of Tcf to beta-catenin while preserving interaction of catenin with cadherin thus inhibiting transcription mediated by beta-catenin-Tcf complex.
Identifier: GO:1990711
Synonyms: CTNNB1-CTNNBIP1 complex
Parent terms: is a RNA polymerase II transcription repressor complex
